Relations of Homo sapiens ABCG8 in curated interaction databases, through Pathway Commons

ABCG8 interacts with ABCG5 (IntAct/DIP/BioGRID/HPRD) [PMID 12208867, 16870176, 27144356]; AGPAT2 (BioGRID) [PMID 21988832]; AKT2 (IntAct/BioGRID) [PMID 21988832]; ANG (BioGRID) [PMID 21988832]; CD320 (IntAct/BioGRID) [PMID 28514442, 33961781]; HNF4A (BIND) [PMID 14988562]; LMNB1 (IntAct/BioGRID) [PMID 21988832]; MAL2 (BioGRID) [PMID 21988832]; MESD (IntAct/BioGRID) [PMID 32296183]; NOTCH3 (IntAct/BioGRID) [PMID 28514442, 33961781]; NR4A1 (BioGRID) [PMID 21988832]; NUPR1 (IntAct/BioGRID) [PMID 21988832]; PTPRD (IntAct/BioGRID) [PMID 28514442, 33961781]; TMEM184B (IntAct/BioGRID) [PMID 28514442]; TSPAN3 (IntAct/BioGRID) [PMID 28514442, 33961781].
ABCG8 is in a complex with ABCG5 (CORUM) [PMID 20210363].